# FOXC2 (forkhead box C2)

Organism: Homo sapiens
Source: ChEA3 tissue library, cervix
Content: genes co-expressed with the factor in samples of this tissue

Co-expressed genes (300):
FOXL1, CABLES2, DUSP4, TMEM190, TTC21A, AC019206.1, MCCD1, SPATA32, NUAK2, TP53TG5, CAND2, KLF10, CTC-571O20.1, CFAP141, RPL29P14, PROZ, SNAPC5, BEST4, RP11-744K17.8, MAP2K3, TTLL9, KRABD2, SLC25A2, ADAMTSL4, RP11-745A24.1,
METTL25B, TUBB1, PRKCE, KLF3P2, ITIH1, MLLT11, PRR13P4, RP11-779O18.2, AKR1B1P6, RP11-713C19.1, MOCS3, TPRKBP1, GSTO2, ISG20L2, TEX101, AK3P5, RP11-849F2.7, DNM1P38, KRT8P29, HMGB3P5, DENND2B, RPSAP71, PCID2, RP11-22C8.1, DIPK1A,
PRR13P2, RPS23P5, CMIP, MCF2L, AC008759.1, RPL7P35, GNG7, BNIPL, OLFM1, METRNL, HNRNPA3P9, CELA2A, MECOM, ZNF408, INF2, RP11-59D5__B.3, SLC26A5, SPDYE2B, CFAP74, TBXT, GNAT1, PI4K2A, RP13-672B3.5, RP11-434I12.5, AC083855.5,
FABP2, KLB, RP5-930J4.5, ITPRIP, SLA2, CSNK1E, RP11-534P19.1, SH2D2A, AC073072.6, GNB3, RP11-201O14.2, WDR95P, MTRNR2L11, MATN4, RP11-294J22.5, PGBD5, LAGE3P1, SYS1, RP11-739N20.3, BTBD18, OPALIN, B3GAT3P1, COLEC11, CMKLR2, CA14,
BICD1P1, RP11-184C23.4, MRPL32P1, RBM4, TMOD4, CELA2B, TMBIM7P, GNAL, RP11-479I16.2, CTC-308K20.3, RPS20P21, NUP210L, SLC23A1, RP11-472E5.3, OR6X1, RP11-294L11.1, CRIPTOP2, PHOX2B, AC064836.3, RP11-478H13.4, FCF1P6, RP11-618M23.1, DRC9, TRPS1, PHF19,
RP11-255B23.1, CH17-124M20.1, RP11-79P5.10, RP11-779O18.4, SSR4P1, AP000662.9, KCNJ18, SLC10A1, FAM181B, SEBOX, TRIP13, OR7E23P, RPL29P2, COL23A1, DPRXP1, RP4-597N16.1, RBPJL, SOWAHD, FHL2, MAMSTR, RP11-466G12.3, MED28P1, SLC25A39P2, GHSR, MRPL24,
CRB2, IFNA7, CTA-276O3.4, KRT18P7, C1orf56, RP11-59H1.1, RPL15P4, TMCO2, RP11-681L4.2, COX6CP11, ARL10, RP11-75N20.2, AP001425.14, NDUFB10P1, RP11-546B8.1, PKLR, ALG1L13P, CHRNG, PATL2, JMJD6, SSX7, CACNG5, GP1BA, COL25A1, CAPN12,
RP11-117N2.2, FCAMR, BCL3, CDC42EP2, PABPC1P1, RP11-313H3.1, ZNF304, RPL31P52, DUSP5, MGAT4C, KRT18P35, RP11-98D18.7, RP11-548K12.1, COX4I1P1, GRTP1, MKI67P1, ODF4, RP11-639E23.1, ADAM5, RPL23AP30, SLC25A44, KIF17, ZNF530, IFNA6, RP11-384A12.1,
ESRRG, AC064853.3, AC005477.1, CTB-10G5.1, RP11-559N14.6, FAM86B3P, RP11-574K11.27, COX6B2, RP11-681L4.1, AC073657.1, CCR12P, RP11-666A8.11, CTC-308K20.4, DBX1, QRFP, SFTPA1, RP11-553L6.3, RP3-522J7.5, RP11-1084J3.1, TUBD1, LDLRAD4, NATP, HIGD1AP13, RP11-6F2.3, RP11-179H18.8,
FMNL1, TTC24, SCN3B, HIF1AP1, CSTF2T, RP11-158M2.6, ATP2B2, ARC, ALPL, LEKR1, FNDC7, RAPSN, OR11M1P, ONECUT1, AC073072.1, FSHR, HSPE1P12, GS1-124K5.9, SLC6A13, THEMIS3P, ITGB1BP2, CSRNP1, RP11-1167A19.6, CYFIP2, AC092066.6,
NAA11, MRPL53P1, EPGN, TKTL2, CHMP1B, AC020550.7, ANKLE1, OR10B1P, CTD-2233C11.3, AP000654.5, PHLDA3, MPL, RP1-182O16.2, GNAI2P2, RP11-407N17.2, MTND1P9, BIRC7, VHLL, CTB-96E2.2, PRAG1, PIGCP2, PSD, NIFKP9, RPL3L, AC010970.2,
SLC9A3P3, BHLHE40, RCC2P8, MROH2A, DNM1P34, RP11-215P8.1, CTC-311G1.1, RP11-85D18.1, AC079305.5, CARD14, ZMYND19P1, RP5-1099C19.2, RP11-486O13.5, RP11-65N13.6, RP11-391L3.5, CYCSP52, RPL7AP65, ERVW-2, LIF, IFNWP15, GARIN4, SMARCE1P3, TCIM, EIF1AD, ABCG8
